Relations of Homo sapiens NCOA4 in MSigDB transcription factor motif sets, through Pathway Commons

NCOA4 has its expression controlled by JUN.